# Interleukin-12 Signaling R-HSA-9020591

Organism: Homo sapiens
Source: Enrichr library Reactome 2022
Set type: genes taking part in a curated pathway
Resource: https://reactome.org/download-data

Genes (44):
- ANXA2 (annexin A2)
- AURKAIP1 (aurora kinase A interacting protein 1)
- BOLA2B (bolA family member 2B)
- CA1 (carbonic anhydrase 1)
- CAPZA1 (capping actin protein of muscle Z-line subunit alpha 1)
- CDC42 (cell division cycle 42)
- CNN2 (calponin 2)
- GSTA2 (glutathione S-transferase alpha 2)
- GSTO1 (glutathione S-transferase omega 1)
- HNRNPA2B1 (heterogeneous nuclear ribonucleoprotein A2/B1)
- HNRNPDL (heterogeneous nuclear ribonucleoprotein D like)
- HNRNPF (heterogeneous nuclear ribonucleoprotein F)
- HSPA9 (heat shock protein family A (Hsp70) member 9)
- IFNG (interferon gamma)
- IL10 (interleukin 10)
- IL12A (interleukin 12A)
- IL12B (interleukin 12B)
- IL12RB1 (interleukin 12 receptor subunit beta 1)
- IL12RB2 (interleukin 12 receptor subunit beta 2)
- JAK1 (Janus kinase 1)
- JAK2 (Janus kinase 2)
- LMNB1 (lamin B1)
- MSN (moesin)
- MTAP (methylthioadenosine phosphorylase)
- P4HB (prolyl 4-hydroxylase subunit beta)
- PDCD4 (programmed cell death 4)
- PITPNA (phosphatidylinositol transfer protein alpha)
- PKN2 (protein kinase N2)
- PPIA (peptidylprolyl isomerase A)
- PSME2 (proteasome activator subunit 2)
- RALA (RAS like proto-oncogene A)
- RAP1B (RAP1B, member of RAS oncogene family)
- RPLP0 (ribosomal protein lateral stalk subunit P0)
- S100A9 (S100 calcium binding protein A9)
- SERPINB2 (serpin family B member 2)
- SNRPA1 (small nuclear ribonucleoprotein polypeptide A')
- SOD1 (superoxide dismutase 1)
- STAT4 (signal transducer and activator of transcription 4)
- TALDO1 (transaldolase 1)
- TCP1 (t-complex 1)
- TOX4 (TOX high mobility group box family member 4)
- TYK2 (tyrosine kinase 2)
- VAMP7 (vesicle associated membrane protein 7)
- VPS72 (vacuolar protein sorting 72 homolog)
